# CPSF3

Organism: Homo sapiens
Source: miEAA, miRTarBase mature

microRNAs (3):
hsa-miR-1-3p, hsa-miR-30a-5p, hsa-miR-708-5p
